# negative regulation of mitochondrial electron transport, NADH to ubiquinone

Organism: Drosophila melanogaster
Source: Gene Ontology annotations
Aspect: biological process
Evidence codes: IGI genetic interaction

Any process that stops, prevents or reduces the frequency, rate or extent of mitochondrial electron transport, NADH to ubiquinone.

Genes annotated directly (1):
- MAPk-Ak2 (MAP kinase activated protein-kinase-2): involved in, IGI with IscU PMID:25204651

Identifier: GO:1902957
Synonyms: down regulation of mitochondrial electron transport, NADH to ubiquinone; down regulation of oxidative phosphorylation, NADH to ubiquinone; down-regulation of mitochondrial electron transport, NADH to ubiquinone; down-regulation of oxidative phosphorylation, NADH to ubiquinone; downregulation of mitochondrial electron transport, NADH to ubiquinone; downregulation of oxidative phosphorylation, NADH to ubiquinone
Parent terms: is a regulation of mitochondrial electron transport, NADH to ubiquinone; is a negative regulation of mitochondrial ATP synthesis coupled electron transport
Regulates: negatively regulates mitochondrial electron transport, NADH to ubiquinone
